Organism: Homo sapiens
Source: Orphanet rare diseases and associated genes

Associated genes (11):
- BFSP2 (beaded filament structural protein 2): disease-causing germline mutation(s), PMID:10729115 PMID:18958306
- CRYAA (crystallin alpha A): disease-causing germline mutation(s), PMID:23255486
- CRYAB (crystallin alpha B): disease-causing germline mutation(s), PMID:16505043
- CRYBA1 (crystallin beta A1): disease-causing germline mutation(s), PMID:15016766
- CRYBA4 (crystallin beta A4): disease-causing germline mutation(s), PMID:16960806
- CRYGB (crystallin gamma B): disease-causing germline mutation(s), PMID:23288985
- CRYGC (crystallin gamma C): disease-causing germline mutation(s), PMID:12011157
- CRYGD (crystallin gamma D): disease-causing germline mutation(s), PMID:12011157 PMID:21866214
- CRYGS (crystallin gamma S): disease-causing germline mutation(s), PMID:18587492 PMID:16141006
- HSF4 (heat shock transcription factor 4): disease-causing germline mutation(s), PMID:12089525
- MIP (major intrinsic protein of lens fiber): disease-causing germline mutation(s), PMID:23116563

Disease: Early-onset lamellar cataract
Identifier: ORPHA:441452
Parent terms: is a Early-onset zonular cataract
